Organism: Mus musculus
Source: Rat Genome Database Pathway Ontology annotations
Evidence codes: NAS non-traceable author statement; TAS traceable author statement

Genes annotated directly (4):
- Hcrt (hypocretin): TAS PMID:17299454
- Hcrtr1: TAS PMID:17299454
- Hcrtr2: TAS PMID:17299454
- Pcsk1 (proprotein convertase subtilisin/kexin type 1): NAS PMID:12809692

Further genes annotated to more specific terms (2):
- Gnai1 (G protein subunit alpha i1)
- Gnaq (guanine nucleotide binding protein, alpha q polypeptide)

Pathway: orexin/hypocretin signaling pathway
The orexin/hypocretin signaling appears to play a role in the stimulation of food intake. Alterations of the system are associated with the narcolepsy sleep disorder.
Identifier: PW:0000583
Parent terms: is a peptide and protein hormone signaling pathway
Child terms with annotated genes: orexin/hypocretin signaling pathway via orexin/hypocretin receptor 1 (3); orexin/hypocretin signaling pathway via orexin/hypocretin receptor 2 (4)
